Regulator (lncRNA or gene): TRIM52-AS1 (TRIM52 antisense RNA 1)
Species: Homo sapiens
Database: LncTarD

Positively regulated targets (1):
- MRPS18A (mitochondrial ribosomal protein S18A): Hepatocellular carcinoma, ceRNA(miR-514a-5p), cell proliferation(+);cell migration(+);cell invasion(+);epithelial to mesenchymal transition(+); PMID 32391716
